Organism: Rattus norvegicus
Source: Reactome, Enrichment Map gene sets
Note: members projected from human orthologs

Genes (13):
Elovl5, Fads1, Elovl2, Scp2, Hsd17b4, Acsl1, Abcd1, Acot8, Elovl1, Elovl3, Acaa1b, Fads2, Acox1

Pathway: alpha-linolenic acid (ALA) metabolism
Identifier: 10186129
